Set: Prurigo Nodularis
Species: Homo sapiens
Database: Harmonizome dataset DisGeNET Gene-Disease Associations
Link: https://www.disgenet.org/browser/0/1/0/C0263353
Set type: disease
Association: gene-disease associations curated from genetic association studies
Measurement: genetic association by data aggregation from genome-wide association and other genetic association studies

Genes (12):
TACR1, NGF, IL4, SEMA3A, TRPV1, IL2RA, MAPK3, TSLP, IL13, ISG20, TAC1, OPRM1
